Organism: Caenorhabditis elegans
Source: TransmiR v3, ChIP-seq

Level 1: binding at a predicted promoter (13):
- cel-mir-4935
- cel-mir-249
- cel-mir-2215
- cel-mir-356a
- cel-mir-354
- cel-mir-239a
- cel-mir-271
- cel-mir-78
- cel-mir-8205
- cel-mir-243
- cel-mir-5593-2
- cel-mir-4932
- cel-mir-5549

Transcription factor: him-8 (C2H2-type domain-containing protein)
